Organism: Homo sapiens
Source: Enrichr library DisGeNET
Set type: genes associated with a disease
Resource: https://www.disgenet.org

Genes (11):
- TSC1 (TSC complex subunit 1)
- CCND1 (cyclin D1)
- CDC73 (cell division cycle 73)
- CDKN1B (cyclin dependent kinase inhibitor 1B)
- GCM2 (GCM transcription factor 2)
- AIP (AHR interacting HSP90 co-chaperone)
- MEN1 (menin 1)
- PTH (parathyroid hormone)
- HPT (hypoparathyroidism)
- RET (ret proto-oncogene)
- CASR (calcium sensing receptor)

Gene set: HYPERPARATHYROIDISM 1
